Organism: Homo sapiens
Source: Harmonizome dataset GeneSigDB Published Gene Signatures
Set type: PubMedID
Association: gene-PubMedID associations by PubMedID of publication reporting gene signature
Measurement: association by data aggregation

Genes (63):
ATR, BCL2, BCL2L1, BIRC2, BNIP3, CASP1, CASP8, CAT, CCL20, CCNA1, CCNB2, CCND2, CCNG2, CDK2, CDKN1A, CDKN1C, CTSC, CXCL8, DAPK3, DDB2, ERCC1, FOXN3, GADD45A, GADD45B, GPX1,
GPX2, GPX3, H1-10, H2AC19, H2AC8, H2BC21, H2BC7, HERC1, HSPA6, IFI27, IGFBP3, IL13RA1, IL18, IL33R, MGMT, MMP1, MOAP1, MYC, PLAGL1, POLB, POLD1, POLE, PPP1R15A, PRIM1, RCC1,
S100A9, SERPINA1, SERPINB1, TIMP1, TNFAIP3, TNFRSF1B, TP53BP1, TP53BP2, TREX1, TYMP, XPA, XPC, XRCC1

Gene set: 16434974-Table3
Study: PMID:16434974
Link: http://genesigdb.org/genesigdb/signaturedetail.jsp?signatureId=16434974-Table3
